Relations of Homo sapiens PHACTR3 in MSigDB transcription factor motif sets, through Pathway Commons

PHACTR3 has its expression controlled by ATF2; ATF3; ATF4; CREB1; CUX1; E4F1; ESRRA; ETS2; FOXF2; FOXJ2; FOXO1; GFI1; GTF3A; JUN; LEF1; MAZ; MYOD1; PAX2; PAX3; PAX4; PBX1; POU1F1; RREB1; SF1; STAT5A.
PHACTR3 has its expression controlled by STAT6; TAL1; TCF3; TCF4; ZEB1.